Disease: fibrochondrogenesis 2
Species: Rattus norvegicus
Database: Alliance of Genome Resources disease annotations
Description: A fibrochondrogenesis that has material basis in homozygous or heterozygous mutation in the COL11A2 gene on chromosome 6p21.3.
Identifier: DOID:0080673
Synonyms: FBCG2
Parent terms: is a autosomal dominant disease; is a autosomal recessive disease; is a fibrochondrogenesis
Evidence codes: IEA electronic annotation

Associated genes (1):
- Col11a2 (collagen type XI alpha 2 chain): implicated via orthology, IEA based on COL11A2 (Hsa)
